Organism: Mus musculus
Source: DoRothEA, low-confidence levels D and E
Confidence scale: A (highest, curated) to E (lowest, predicted from motifs or co-expression)

Confidence E, negative mode of regulation (652):
1110004F10Rik, 1110059G10Rik, 9530068E07Rik, Aasdhppt, Abcb10, Abcd3, Abhd13, Abraxas1, Abraxas2, Acap2, Adam10, Adnp, Adora2a, Aebp2, Aftph, Aggf1, Agps, Ak9, Akap10, Akap11, Alkbh8, Angel2, Ankib1, Ankrd12, Ankrd13c,
Ankrd50, Ap4e1, Ap5m1, Apc, Api5, Appbp2, Appl1, Arb2a, Arfgef1, Arfip1, Arhgap12, Arhgap5, Arid2, Arid4a, Arid4b, Arih1, Arl5a, Armc1, Armc8, Asb7, Asf1a, Ash1l, Ash2l, Asxl2, Atad1,
Ate1, Atf1, Atf2, Atg5, Atp6v1c1, Atp7a, Atrx, AW549877, B230219D22Rik, Bag4, Bbx, Bcap29, Bclaf1, Bdp1, Bicral, Bloc1s6, Blzf1, Bmi1, Bmpr1a, Bnip2, Brap, Brd10, Brox, Brwd1, Btbd7,
Caap1, Cab39, Camsap2, Cand1, Capn7, Capza2, Casd1, Cask, Casp8ap2, Cbx5, Ccdc186, Ccdc6, Ccdc91, Ccp110, Ccser2, Cd2ap, Cdc27, Cdc40, Cdc50a, Cdc73, Cdyl, Cep120, Cep295, Cep350, Cep97,
Cert1, Cfap97, Cggbp1, Chd9, Chic1, Chm, Cilk1, Clasp2, Clock, Cnot4, Cnot6, Cnot7, Cog6, Commd2, Cpeb3, Cpne3, Cpsf2, Crbn, Creb1, Crebrf, Crnkl1, Csnk1g3, Ctcf, Ctdspl2, Cul2,
Cul4b, Cul5, Cwc22, Cwf19l2, Cyb5r4, Dars1, Dbt, Dcaf10, Dcbld2, Dcp1a, Dcph1, Dctn4, Dcun1d1, Ddx59, Ddx6, Dek, Dennd1b, Dennd4c, Dennd5b, Dlg1, Dmxl1, Dnajb14, Dnajc13, Dpp8, Dpy19l4,
Dtwd2, Dym, Dync1li2, Dyrk1a, Edem3, Eea1, Efcab14, Efr3a, Egln1, Eif2ak2, Eif4e3, Epc1, Epc2, Eps15, Erbin, Ercc4, Esco1, Evi5, Exoc5, Exoc6, Fam120c, Fam13b, Fam199x, Fam8a1, Fam98b,
Fbxl17, Fbxl3, Fbxl4, Fbxl5, Fbxo11, Fbxo28, Fbxo3, Fbxo30, Fbxo8, Fbxw11, Fcho2, Fem1b, Fer, Fhip2a, Fmr1, Fnip1, Foxj3, Foxn2, Frs2, Fsd1l, Fubp3, G2e3, Gabpa, Gnpda2, Gnptab,
Golm2, Gopc, Gpatch11, Gpd2, Gsk3b, Gtf2a1, Guf1, Gulp1, Hapstr1, Haus6, Hbs1l, Hcfc2, Heatr5a, Hipk1, Hltf, Hnrnpll, Hook3, Hs2st1, Hsdl1, Ibtk, Ide, Impact, Ipo8, Ireb2, Irs2,
Itch, Jmy, Kat6b, Kat7, Katnal1, Kbtbd6, Kbtbd7, Kctd18, Kctd9, Kdm3b, Kidins220, Kif3a, Kif5b, Klhl20, Klhl28, Klhl7, Kmt2c, Kmt5b, Krr1, Ktn1, Lamtor3, Lancl1, Larp7, Lats1, Lclat1,
Lemd3, Lin54, Lmbr1, Lmbrd2, Lnpep, Lnpk, Lonp2, Lpgat1, Lrp12, Lrp6, Lrrc40, Lrrc58, Lsm14a, Ltn1, Lysmd3, Man1a2, Map2k4, Map3k2, Map3k7, Map4k3, Map9, Mapk1, Mapk9, Marchf6, Marchf7,
Mat2b, Mblac2, Mbnl1, Mbtps2, Mcph1, Med13, Med13l, Mef2a, Mettl14, Mettl16, Mga, Mib1, Mier1, Mier3, Miga1, Mindy3, Miso1, Mllt10, Mob1a, Mob1b, Morc3, Mtap, Mtm1, Mtmr10, Mtmr12,
Mtmr6, Mtrex, Mtx3, Myo9a, Mzt1, Naa30, Nbn, Ncoa1, Ncoa2, Ndufa5, Nectin3, Nedd1, Nek7, Nf1, Nfatc3, Nfia, Nfxl1, Nhlrc2, Nin, Nipbl, Npat, Nr1d2, Nr3c1, Nr3c2, Nrip1,
Nsd3, Nucks1, Nudt12, Nudt21, Numb, Obi1, Odc1, Opa1, Orc4, Osbp, Osbpl8, Otud6b, Oxr1, Pabir1, Pafah1b2, Pals1, Papola, Parg, Parp11, Pbrm1, Pbx1, Pcgf5, Pcgf6, Pcm1, Pcmtd1,
Pdik1l, Pds5a, Pds5b, Pex13, Pex2, Pggt1b, Phc3, Phf20l1, Phf3, Phip, Pias1, Pibf1, Pik3c2a, Pik3c3, Pik3ca, Pja2, Pkn2, Pla2g12a, Polk, Polr2m, Pot1a, Pot1b, Ppig, Ppm1a, Ppp1cc,
Ppp1r12a, Ppp2r3a, Ppp2r5c, Ppp2r5e, Ppp3ca, Ppp3cb, Ppp4r3b, Ppp6c, Prkci, Prkd3, Prune1, Psip1, Pten, Pter, Ptk2, Ptpn4, Pum1, Pum2, Pura, Qrsl1, Qser1, Rab11fip2, Rab14, Rab2a, Rab33b,
Rab3gap1, Rab3gap2, Rabgap1l, Rabl3, Rad1, Rad21, Ralgapb, Rapgef2, Rasa1, Rb1, Rb1cc1, Rbak, Rbm18, Rbm27, Rbm41, Rbm43, Rc3h2, Rdx, Reep3, Reep5, Rest, Rfc1, Rfx7, Rhot1, Ric1,
Ric8b, Rictor, Rif1, Rmnd5a, Rnf111, Rnf13, Rnf169, Rnf180, Rnf38, Rnf6, Rngtt, Ro60, Rock1, Rp2, Rpap3, Rprd1a, Rprd2, Rrm2b, Rsbn1, Rsbn1l, Rsf1, Rsrc1, Rtf1, Rufy2, Ryk,
Sacm1l, Samtor, Sbf2, Sbno1, Scaf11, Scaf8, Scamp1, Scoc, Scyl2, Sec24b, Sec62, Secisbp2l, Sel1l, Septin10, Setd2, Setx, Sgms1, Sgpp1, Shoc2, Sirt1, Skic3, Slain2, Slc25a24, Slc25a40, Slc25a46,
Slc30a4, Slc30a6, Slc30a9, Slc35a3, Slc35a5, Slc9a6, Slf1, Slk, Slmap, Smad2, Smad4, Smad5, Smarca5, Smarce1, Smc3, Snapc3, Sntb2, Snx13, Snx2, Snx4, Socs5, Sos1, Sos2, Sox18, Sp3,
Spast, Spin1, Spopl, Sptlc1, Srpk2, Stag1, Stag2, Stam2, Strn, Stt3b, Stx17, Stx7, Stxbp3, Stxbp5, Styx, Suz12, Synj2bp, Tab2, Taf3, Taok1, Tasor, Tax1bp1, Tbc1d23, Tbcel, Tcaf1,
Tcea1, Tcf12, Tent2, Tent4b, Tes3-ps, Tfam, Thumpd1, Tlk1, Tlk2, Tm9sf3, Tmcc1, Tmed8, Tmem106b, Tmem117, Tmem167b, Tmem248, Tmem267, Tmem38b, Tmem50a, Tmf1, Tmtc3, Tnks, Tnks2, Tnpo1, Tnrc6b,
Togaram1, Tomm70a, Top2b, Tor1aip1, Trappc11, Trappc13, Trappc6b, Trappc8, Trim23, Trim24, Trim33, Trim37, Trim44, Trip11, Trip12, Trpm7, Trub1, Tsnax, Ttc21b, Ttc33, Uba3, Ube3a, Ubl3, Ubr2, Ubr3,
Ubxn2a, Ubxn7, Uchl5, Uevld, Ufl1, Umad1, Upf2, Uri1, Usf3, Usp1, Usp25, Usp33, Usp47, Usp8, Vcpip1, Vezf1, Vim, Virma, Vps36, Vps41, Vps4b, Vps54, Vrk2, Wac, Wapl,
Washc4, Wasl, Wdr47, Wdr48, Wdr7, Wwp1, Xiap, Xpo7, Xrn1, Yipf4, Yipf6, Ythdf3, Yy1, Zbtb11, Zbtb38, Zbtb41, Zbtb44, Zbtb6, Zc3h14, Zc3h7a, Zcchc14, Zdhhc17, Zdhhc20, Zfp24, Zfp260,
Zfp292, Zfp30, Zfp318, Zfp322a, Zfp354c, Zfp383, Zfp457, Zfp507, Zfp595, Zfp639, Zfp644, Zfp654, Zfp738, Zfp770, Zfp780b, Zfp790, Zfp9, Zfp91, Zfp953, Zfr, Zfx, Zhx1, Zmym2, Zmym4, Zmynd11,
Zyg11b, Zzz3

Confidence E, positive mode of regulation (4):
- Gast (gastrin)
- Mmp10 (matrix metallopeptidase 10)
- Mmp3 (matrix metallopeptidase 3)
- Rnls (renalase, FAD-dependent amine oxidase)

Transcription factor: Zfp148 (zinc finger protein 148)
